Transcription factor: Esr1 (estrogen receptor 1 (alpha)) (part 4 of 6)
Species: Mus musculus
Database: UniBind robust binding sites
Method: ChIP-seq peaks with a well-placed motif match, within 1000 bases of a transcription start site; from most of the collection's experiments

Genes with a site, most supported first, continued:
Gm44013, Etnk1, Bcat1, ENSMUSG00000067344, Gm15499, Rassf8, ENSMUSG00000085658, Tm7sf3, Med21, Stk38l, Smco2, Ppfibp1, Klhl42, Pthlh, Ccdc91, ENSMUSG00000072660, Ergic2, 4732416N19Rik, Ipo8, 2610017A05Rik, ENSMUSG00000085355, Amn1, ENSMUSG00000107985, Cnot3, ENSMUSG00000085039,
Gm15929, Gm15494, Ppp1r12c, Hspbp1, Kmt5c, Rpl28, Isoc2b, Zfp628, Sbk2, Zfp865, Zfp667, Clcn4, Mir5620, Zfp551, Zscan18, ENSMUSG00000109594, Zfp110, Zbtb45, Chmp2a, Selenow, Strn4, Fkrp, Gng8, Ptgir, Pnma8a,
Mypop, Gm44698, A930016O22Rik, Pvr, ENSMUSG00000090075, Rpl7a-ps8, Zfp180, ENSMUSG00000108523, Ccdc97, Hnrnpul1, Gm29763, Sertad1, Pld3, 2310022A10Rik, Zfp974, Dyrk1b, Timm50, Zfp36, Samd4b, Fbxo27, Fbxo17, Mrps12, Sars2, Ech1, Capn12,
Actn4, Map4k1, Eif3k, Fam98c, ENSMUSG00000099098, Spint2, Zfp790, Zfp74, ENSMUSG00000063623, Zfp14, Zfp82, Gm26920, Zfp566, Zfp260, Alkbh6, ENSMUSG00000109049, Hspb6, Proser3, Mir9769, Cox6b1, Rbm42, Haus5, Gm21982, Pdcd2l, Gm12758,
ENSMUSG00000086526, Garre1, Gm12756, Chst8, Cebpg, ENSMUSG00000108333, Lrp3, Rgs9bp, Pdcd5, Uri1, Pop4, Gm28453, Gm33989, Zfp976, Zfp715, Klk1b27, Pold1, Nr1h2, Kcnc3, ENSMUSG00000109491, Myh14, Vrk3, Zfp473, Gm15545, Irf3,
Rras, Rpl13a, Pih1d1, Aldh16a1, Bax, Fgf21, Lmtk3, Grwd1, ENSMUSG00000110020, Saa1, Ldha, Zdhhc13, E2f8, Mkrn3, Tars3, Chsy1, Lrrk1, Lysmd4, 1700112J16Rik, Mef2a, Synm, Gm45102, ENSMUSG00000086628, Gm38584, ENSMUSG00000099853,
Fam174b, ENSMUSG00000091890, Gm30459, Klhl25, Mrps11, Mrpl46, Isg20, Mfge8, ENSMUSG00000108460, Kif7, Gm44951, Idh2, Sema4b, Vps33b, Prc1, Furin, Gm15880, Crtc3, Wdr73, Gm44967, Rps17, ENSMUSG00000109401, Hdgfl3, Efl1, Saxo2,
Gm44916, Stard5, Gm16638, Zfand6, 2610206C17Rik, E230029C05Rik, Crebzf, Tmem126b, ENSMUSG00000109037, Pcf11, Rab30, ENSMUSG00000074024, Gab2, Rsf1, Aamdc, Pak1, Myo7a, Map6, Gdpd5, Snord15a, Slco2b1, Rnf169, Fchsd2, Gm45548, Inppl1,
Anapc15, Lamtor1, Tomt, Lrrc51, Rnf121, Rrm1, ENSMUSG00000082154, Cavin3, Gm45667, Ppfibp2, Lmo1, ENSMUSG00000105232, Akip1, Tmem9b, 4930431P19Rik, Dennd5a, Rnf141, ENSMUSG00000109808, Usp47, Far1, Cyp2r1, Snord14a, Nucb2, Coq7, Ccp110,
Uqcrc2, Gm45112, Gga2, Ubfd1, Ears2, Kdm8, Nsmce1, Tufm, Sgf29, 2510046G10Rik, Bola2, Slx1b, Tbx6, ENSMUSG00000000486, Zfp771, Dctpp1, Fbrs, Ctf1, Orai3, Gm45204, Zfp668, Zfp646, Tgfb1i1, Mir3103, Tial1,
Gm32816, Inpp5f, Sec23ip, Gm44672, Fgfr2, Ate1, Tacc2, Lhpp, Zranb1, Edrf1, Uros, Bccip, Adam12, Ptpre, Mki67, Bnip3, Gm16201, Urah, Scgb1c1, C330022C24Rik, Bet1l, Ric8a, Gm45785, Sirt3, Psmd13,
Pgghg, Rassf7, Phrf1, Eps8l2, Osbpl5, Shank2, Mrgprf, Insr, Evi5l, Lrrc8e, Ctxn1, Ccl25, Elavl1, Zfp958, Shcbp1, ENSMUSG00000109056, Gm45042, ENSMUSG00000096957, Gm7600, Tubgcp3, 4931415C17Rik, F10, 1700029H14Rik, Upf3a, Tdrp,
Gm21769, Atp7b, Alg11, Slc25a15, 1810012K16Rik, Vdac3, Kat6a, ENSMUSG00000106605, Golga7, Adam9, Tm2d2, Letm2, ENSMUSG00000043794, Plpp5, Ash2l, ENSMUSG00000087981, Erlin2, Rab11fip1, Eif4ebp1, Ppp2cb, Gtf2e2, ENSMUSG00000049476, Dctn6, Leprotl1, Tnks,
Gm35021, Micu3, Vps37a, Cnot7, Asah1, 2810404M03Rik, Ccdc110, Snx25, Gm15634, Cfap97, Slc25a4, Casp3, Primpol, 1700061N14Rik, ENSMUSG00000100706, Hand2os1, Hmgb2, Gm45360, Hpf1, Sh3rf1, Cbr4, Sgo2b, Ints10, Atp6v1b2, Slc18a1,
Zfp930, Gm10033, Zfp868, Zfp964, Zfp869, Tmem161a, Upf1, Ell, Ssbp4, Lsm4, Rab3a, Ifi30, ENSMUSG00000110575, Mir7240, Arrdc2, Slc5a5, Map1s, Unc13a, B3gnt3, Rab8a, Gm16091, Eps15l1, Gm45779, Med26, Large1,
Hmgxb4, ENSMUSG00000110429, Mcm5, Gm45406, Prmt9, Smarca5, Usp38, Noazfp, Gm17999, Dnajb1, Adgrl1, Samd1, Mir8111, Gm26887, Nacc1, Rad23a, Farsa, Rtbdn, Rnaseh2a, Prdx2, Thsd8, ENSMUSG00000118643, Fbxw9, A230103J11Rik, 4921524J17Rik,
1700051O22Rik, Gpt2, Dnaja2, Neto2, Mir8109, N4bp1, ENSMUSG00000098434, Heatr3, ENSMUSG00000055968, Mir7071, Crnde, Dok4, Katnb1, Usb1, Zfp319, Cfap20, Csnk2a2, Cnot1, 4930513N10Rik, Bean1, Cmtm3, Nae1, Ca7, Ciao2b, ENSMUSG00000110479,
ENSMUSG00000099465, Phaf1, Elmo3, Fhod1, Slc9a5, Tsnaxip1, Ranbp10, Dus2, Ddx28, Nfatc3, Vps4a, Gm16208, Cog8, Nip7, Terf2, Mir7075, Hp, Zfp821, Cmtr2, Glg1, Rfwd3, Gabarapl2, Adat1, Kars1, Terf2ip,
Gm22827, Cmc2, Cenpn, Atmin, Hsd17b2, Mphosph6, ENSMUSG00000074065, Hsbp1, Dnaaf1, Hsdl1, Crispld2, Irf8, Gm37497, Banp, Gm27011, Cyba, Piezo1, Cdt1, Acsf3, Gm39271, Vps9d1, Zfp276, Fanca, Tcf25, Arv1,
Ttc13, Sprtn, Exoc8, Egln1, Map10, Gm26759, Irf2bp2, Gm45746, Itgb1, Dcun1d5, Birc2, Yap1, Gm45494, Amotl1, Taf1d, Zfp26, Cdc37, Pde4a, Kri1, Cdkn2d, Slc44a2, Carm1, Plppr2, Swsap1, Zfp653,
Gm16845, Gm49318, Acp5, Matcap2, Bbs9, Septin7, Igsf9b, Snx19, ENSMUSG00000111109, Ets1, St3gal4, 4930581F22Rik, ENSMUSG00000111059, Hyls1, Pate2, Ei24, Tmem218, Slc37a2, Gm48081, Msantd2, Tbrg1, Zfp202, A030010E16Rik, Gm47345, Nlrx1,
Hinfp, Dpagt1, H2ax, ENSMUSG00000105072, Gm48853, Hyou1, ENSMUSG00000111088, Ift46, Kmt2a, ENSMUSG00000110773, Cep164, Pcsk7, Rnf214, Pafah1b2, Cadm1, ENSMUSG00000111117, Pts, Gm47077, Pih1d2, Nkapd1, Dixdc1, Gm48345, Skic8, Psma4, AY074887,
Tmem266, Ppcdc, Csk, Edc3, Stoml1, Insyn1, Neo1, Hexa, Larp6, Uaca, Gm34424, Rplp1, Fem1b, Map2k5, Smad3, Gm36033, Mtfmt, Csnk1g1, Ppib, Snx22, Usp3, Aph1b, Tpm1, Gm18587, Anxa2,
Gm28731, Gtf2a2, Myo1e, Rnf111, Sltm, Gm10642, Lipc, Polr2m, Myzap, Cgnl1, Mns1, Rfx7, Ccpg1, Pierce2, Pigb, Pigbos1, Myo5a, Gnb5, ENSMUSG00000111348, Leo1, Lysmd2, Gclc, Eef1a1, Gm47430, Senp6,
Phip, Gm37307, Ube3d, Rwdd2a, Pgm3, Cyb5r4, Mrap2, Cep162, 9430037G07Rik, 9330159M07Rik, Gm26611, Tmed3, Ctsh, Plod2, B430319G15Rik, ENSMUSG00000101357, Chst2, Gm37805, Rnf7, Rasa2, ENSMUSG00000102097, Spsb4, E330023G01Rik, Foxl2, Foxl2os,
Pik3cb, Armc8, Pccb, Ppp2r3a, Gm36957, Ryk, Slco2a1, Topbp1, Nudt16, Abhd14b, Abhd14a, Rrp9, Tex264, Dcaf1, Tusc2, Hyal2, Gm9917, Rbm6, Mon1a, Rnf123, Mst1, Nicn1, Usp19, Impdh2, Gm23034,
Nckipsd, Plxnb1, Nme6, ENSMUSG00000070282, Dhx30, Smarcc1, Elp6, Gm39436, Pdcd6ip, Clasp2, Crtap, Dync1li1, Cmtm6, Cmtm7, Tgfbr2, Gm31410, Cmc1, Gm17399, Acvr2b, Exog, 4930516B21Rik, Rpsa, Rpl14, 5830454E08Rik, Ctnnb1,
Zbtb47, ENSMUSG00000097820, Gm47122, Zfp445, Zfp105, 1110059G10Rik, Kif15, Gm47159, Sacm1l, Plp2, Mid1ip1, Med14, Gm14634, Ddx3x, Fundc1, Ndufb11, Rbm10, Uba1, Araf, A230072C01Rik, Il13ra1, Zbtb33, Thoc2, Gm14610, Bcorl1,
Enox2, Hprt1, Fmr1, ENSMUSG00000098736, Vma21, Hcfc1, ENSMUSG00000015290, Tmem47, Pola1, Stard8, ENSMUSG00000073051, Pja1, Ogt, Rps4x, ENSMUSG00000099126, Slc16a2, Abcb7, 5530601H04Rik, Magt1, Pgk1, Apool, Cldn34c1, Armcx4, B230119M05Rik, Armcx3,
Gprasp1, Armcx5, Tceal3, BC065397, Fam199x, Col4a5, Acsl4, Ammecr1, Maged2, Fgd1, Tsr2, Gm15201, Txlng, Zrsr2, Rab9, Gm15261, Mrpl15, Lypla1, Gm37988, Adhfe1, Sgk3, Prex2, Stau2, Ly96, Pi15,
Gm16328, Gm38049, Kansl3, Gm42417, ENSMUSG00000087589, Lipt1, Aff3, Lonrf2, Chst10, ENSMUSG00000097083, Slc67a2, Nck2, Ecrg4, Gulp1, 4930521E06Rik, Slc39a10, Stat1, Asnsd1, Gm28551, Asdurf, Hecw2, Pgap1, Sf3b1, Mars2, Maip1,
Tyw5, Clk1, Ppil3, Nif3l1, Mpp4, Fam117b, Mettl21a, Gm28982, Plekhm3, Pikfyve, Kansl1l, ENSMUSG00000099707, Gm28818, ENSMUSG00000094050, Igfbp2, Gm29186, ENSMUSG00000100444, Aamp, Zfp142, Bcs1l, Rnf25, Stk36, Cdk5r2, Gmppa, Stk11ip,
Slc4a3, Farsb, Kcne4, Irs1, Rhbdd1, Sphkap, Gpr55, 2810459M11Rik, ENSMUSG00000087538, Cops7b, Nppc, ENSMUSG00000095281, Usp40, Ugt1a10, Ugt1a9, Ugt1a7c, Dnajb3, Spp2, Drc11, 4930434B07Rik, ENSMUSG00000103292, Lrrfip1, Gm28086, Agxt, Sned1,
Dtymk, Gm53038, Gin1, Pam, Gm37779, Gm15391, ENSMUSG00000100457, Tsn, Nifk, Sctr, Gpr39, Acmsd, Mcm6, Cxcr4, Cd55, ENSMUSG00000085526, Dyrk3, Srgap2, Fam72a, Nucks1, Slc45a3, Lemd1, F730311O21Rik, Etnk2, Prelp,
ENSMUSG00000096712, Kdm5b, Ube2t, Elf3, Rnpep, Lmod1, Shisa4, Camsap2, Zfp281, Platr23, ENSMUSG00000097113, Gm4258, Dennd1b, Gm37045, Zbtb41, Cdc73, Edem3, 2810414N06Rik, 1700025G04Rik, Colgalt2, Gm15479, Smg7, Lamc1, Rnasel, C230024C17Rik,
Xpr1, Qsox1, Tor3a, ENSMUSG00000087093, Cop1, Cacybp, 4933417C20Rik, Tnfsf18, Mettl13, Vamp4, Fmo4, ENSMUSG00000092188, Prrx1, Ccdc181, Atp1b1, Gm32391, Dpt, Gm16565, ENSMUSG00000102548, ENSMUSG00000095752, Rxrg, Gm6345, Atf6, ENSMUSG00000053925, Fcrla,
Ppox, Usp21, Pfdn2, Nit1, Usf1, Slamf7, Pea15a, Igsf9, Tagln2, Ifi203, Kmo, Exo1, Akt3, Hnrnpu, Kif26b, Smyd3, Parp1, Gm18036, Tmem63a, Cnih3, Lbr, Enah, Capn2, Gm8197, Susd4,
Mtarc1, Mark1, Gm37662, Tgfb2, Gm29491, Rrp15, ENSMUSG00000097784, ENSMUSG00000104507, Angel2, Nenf, Ppp2r5a, Ints7, Dtl, Nek2, Gm38037, Rd3, ENSMUSG00000097416, Utp25, Hsd11b1, Gm37650, Camk1g, Cd46, Cr1l, Zbtb2, Lrp11,
Ust, Stxbp5, ENSMUSG00000112146, Shprh, Stx11, Plagl1, Aig1, ENSMUSG00000019865, Vta1, Gm40604, Abracl, Ect2l, Ccdc28a, ENSMUSG00000096977, Ifngr1, ENSMUSG00000111447, Pde7b, Gm48651, ENSMUSG00000112405, E030030I06Rik, Slc2a12, Tcf21, Taar1, Stx7, Ccn2,
Arg1, ENSMUSG00000112758, Gm48215, Cenpw, Rnf217, Tspyl1, Gm26564, Nt5dc1, Frk, Hdac2, Gm8899, Rpf2, Cdk19, Smpd2, Ppil6, Afg1l, Gm48671, Gm48066, Gcc2, Edar, ENSMUSG00000055958, Sh3rf3, Septin10, Sowahc, Mcu,
Vsir, Mir6408, Adamts14, Rpl27a-ps1, Lrrc20, Gm47594, Tspan15, Vps26a, Kifbp, ENSMUSG00000105203, Slc25a16, Ctnna3, Gm31763, Rtkn2, ENSMUSG00000112793, ENSMUSG00000111941, Zwint, Gnaz, Rsph14, Upb1, Snrpd3, Gstt3, Gm20441, Gstt1, Prmt2,
Icosl, Pwp2, Agpat3, Gm47992, ENSMUSG00000065691, ENSMUSG00000055704, Tektl1, Slc1a6, ENSMUSG00000095615, Arhgap45, Dazap1, 2310011J03Rik, Tcf3, ENSMUSG00000104429, Btbd2, Mob3a, Izumo4, Tmprss9, Gng7, Diras1, Gm16099, Slc39a3, Map2k2, Pip5k1c, Nfic,
Celf5, Tle6, Sirt6, Gm10778, 1700028I16Rik, Slc41a2, Aldh1l2, Ckap4, ENSMUSG00000089451, Mterf2, ENSMUSG00000112326, Rtcb, Gm48195, Gnptab, Actr6, Gm47591, Ikbip, Apaf1, Cfap54, Ntn4, Fgd6, Vezt, Gm49628, Ndufa12, Gm16155,
Gm48867, Nudt4, Dcn, Dusp6, ENSMUSG00000112544, Rlig1, ENSMUSG00000093762, Osbpl8, Bbs10, Gm28592, ENSMUSG00000112706, Gm19005, Ptprr, Cnot2, Gm31593, ENSMUSG00000112796, 1700025F24Rik, Irak3, Tmbim4, 9230105E05Rik, Wif1, Kics2, Rxylt1, Gm36041, Mirlet7i,
ENSMUSG00000112237, Mon2, Gm9111, Mettl1, Eef1akmt3, Dctn2, Stat6, ENSMUSG00000087163, Zbtb39, Rdh7, Rbms2, Gls2, Stat2, Pan2, Cnpy2, Cs, Rnf41, Mir6917, Rab5b, Cdk2, Pym1, Ormdl2, Sarnp, ENSMUSG00000081208, ENSMUSG00000087291,
Osbp2, ENSMUSG00000084170, Mtfp1, Castor1, Nipsnap1, Thoc5, Gck, Gm11967, Nudcd3, A730071L15Rik, Tmed4, Hus1, Gm11992, Sun3, Upp1, Fignl1, Ddc, Etaa1, ENSMUSG00000086468, ENSMUSG00000104244, Actr2, Gm12052, Commd1, Commd1b, ENSMUSG00000088010,
Papolg, ENSMUSG00000084769, Gm12065, ENSMUSG00000086725, Cfap36, Rps27a, Clhc1, Cimip6, Chac2, Efcab9, Npm1, Spdl1, Lncucc1, Gm12153, Ebf1, Gm37695, Gm37312, Adam19, Timd2, Irgm1, Or2v1, Ifi47, Adamts2, ENSMUSG00000085564, Zfp879,
Zfp354b, Col23a1, Sar1b, Tcf7, Slc22a21, Fnip1, Cdc42se2, Gm12247, Gemin5, Mrpl22, Irgm2, Igtp, Zfp692, Sh3bp5l, Trim11, 2310058D17Rik, 2310033P09Rik, Mprip, Mir6921, Gid4, Atpaf2, Flii, Map2k3, Map2k3os, Aldh3a2,
Slc47a1, Zfp287, ENSMUSG00000085532, Arhgap44, Adprm, Sco1, Pik3r5, Mfsd6l, Borcs6, ENSMUSG00000072809, 9130213A22Rik, Cntrob, Trappc1, Wrap53, Fxr2, Tnfsf13os, Chrnb1, Asgr2, Arrb2, Cxcl16, Zmynd15, Gltpd2, Pfn1, Gm12319, Camta2,
Kif1c, Inca1, Rpl23a-ps2, Txndc17, 4933427D14Rik, Gm57849, Slc13a5, ENSMUSG00000086951, Ankfy1, Zzef1, Cyb5d2, Atp2a3, P2rx5, Ctns, Shpk, Aspa, Hic1, Mir132, Mir212, 1700016P03Rik, Gm12336, Serpinf2, Wdr81, Prpf8, Mir3971,
Tlcd3a, Timm22, Cpd, Trp53i13, Taok1, Flot2, Eral1, Pigs, Foxn1, Vtn, Poldip2, Vma12, ENSMUSG00000055072, AU040972, ENSMUSG00000084969, Adap2os, Psmd11, Cdk5r1, Myo1d, Asic2, Rad51d, Ap2b1, Tubd1, Rps6kb1, Dhx40,
Ppm1e, ENSMUSG00000095969, Supt4a, Mks1, Msi2, C030037D09Rik, Coil, Dgke, Tmem100, Hlf, Tom1l1, Wfikkn2, Mycbpap, Mrpl27, Eme1, Itga3, Gm11520, Fam117a, Gm11521, Slc35b1, Gm29477, Gm11522, Nxph3, Ngfr, Phb1,
Zfp652, Zfp652os, Atp5mc1, Hoxb5, Sp2, Scrn2, Npepps, Gm11592, Socs7, Pip4k2b, Mir8102, Rpl19, Med1, Zpbp2, Psmd3, Msl1, Smarce1, Krt10, Krtap1-5, Cnp, Dhx58, Kat2a, Kcnh4, Stat3, Coasy,
Mlx, Tubg2, Ezh1, Tmem106a, Arl4d, Mpp2, ENSMUSG00000087339, Lsm12, G6pc3, Fzd2, Gjc1, Eftud2, Dnaaf19, Plekhm1, Arf2, LOC115487808, Dcaf7, Strada, Gm11715, Pitpnc1, Prkca, Slc16a6, Fam20a, Abca6, Cog1,
Gm11736, Rpl38, Nherf1, Fdxr, Ush1g, Otop2, Cdr2l, Mrpl58, Mir3968, Slc16a5, Armc7, Gga3, Mrps7, Gm11704, Unk, Evpl, Foxj1, Rnf157, Sphkos, Ube2o, Prcd, ENSMUSG00000083705, Tmc6, Tha1, Cbx2,
Endov, A930037H05Rik, Mir338, Mir3065, Slc38a10, ENSMUSG00000085636, Faap100, ENSMUSG00000084983, P4hb, Cbr2, Sectm1b, Fn3krp, Wdcp, Gm48532, Gm48633, ENSMUSG00000112694, Gdf7, ENSMUSG00000111889, Wdr35, Osr1, Kcns3, Rad51ap2, Mycn, Lratd1, Gm48558,
Lpin1, Greb1, Slc66a3, 1700030C10Rik, Cpsf3, ENSMUSG00000062352, Adam17, Gm49586, Grhl1, Rrm2, Id2, Mir6538, Rnf144a, Eipr1, Pxdn, Gm25408, Bcap29, Gm24922, Tspan13, Etv1, Scin, Zfp277, Gm36971, Scfd1, Nubpl,
Arhgap5, Snx6, Slc25a21, Trappc6b, Pnn, Fkbp3, Fancm, Mgat2, Rpl36al, Klhdc1, Sos2, Psma3, Dact1, 4930404H11Rik, Gpr135, Gm33929, Prkch, Snapc1, Akap5, Rab15, Fntb, Plek2, 9430078K24Rik, Dcaf5, ENSMUSG00000112701,
ENSMUSG00000065115, Acot2, Acot5, Acot6, Dnal1, D030025P21Rik, Fcf1, Arel1, Ylpm1, Zc2hc1c, Irf2bpl, Gstz1, Pomt2, Gm6566, Slirp, ENSMUSG00000079036, ENSMUSG00000077096, Spata7, Ptpn21, Zc3h14, Ttc8, Gm26839, 1700064M15Rik, Nrde2, Gm10432,
Gm20604, Prima1, Asb2, Otub2, Serpina6, Serpina1c, Bdkrb2, Ccnk, Gm16596, Meg3, ENSMUSG00000098990, Gm3379, Gm19605, Gm26912, Ankrd9, Ckb, Mir3073a, Mir3073b, ENSMUSG00000113830, Nudt14, ENSMUSG00000097476, Brf1, Tex22, Vipr2, Dync2i1,
Gm48079, Sp4, Asb13, Gm28465, Zmynd11, Gm26956, Lgals8, Gm30239, Lyst, ENSMUSG00000097806, Inhba, Mplkip, Sugct, Amph, Zscan26, Nkapl, ENSMUSG00000105014, H2ac14-ps, ENSMUSG00000105238, H2bc14, H2bc22, H2ac22, ENSMUSG00000106281, ENSMUSG00000104608, H2bc12,
H4c9, H3c6, H1f2, Ripor2, BC005537, 1110046J04Rik, Ripk1, Bphl, 4930447K03Rik, Gm47157, Gm48707, ENSMUSG00000114708, Gm47732, ENSMUSG00000100022, ENSMUSG00000114732, ENSMUSG00000114662, Pak1ip1, A730081D07Rik, Rnf182, Gm34276, Dtnbp1, Nup153, ENSMUSG00000114959, Iars1, Fbxw17,
Gm32834, Diras2, Msx2, ENSMUSG00000025867, ENSMUSG00000089341, Fgfr4, Lman2, Dbn1, Ddx41, ENSMUSG00000114633, Smad5, ENSMUSG00000098614, ENSMUSG00000098732, ENSMUSG00000098328, Spock1, Gkap1, Kif27, Qng1, Gm48397, ENSMUSG00000114452, Fbp1, Gm47602, Fancc, Slc35d2, Zfp367,
Gm47513, Gm49230, Slc71a2, ENSMUSG00000110393, Zfp369, Zfp708, Zfp759, Rsl1, Zfp457, Zfp456, Gm28041, ENSMUSG00000113909, Lpcat1, Tppp, Gm15912, Rfesd, ENSMUSG00000114639, Polr3g, Mblac2, Rasa1, ENSMUSG00000089940, Tmem167, Xrcc4, Msh3, Dhfr,
Mtx3, F2r, Btf3, Gm9828, Tmem171, Fcho2, Bdp1, Serf1, ENSMUSG00000097022, Smn1, Cdk7, Ccnb1, Gm29502, Erbin, Nln, Sgtb, Gpbp1, Gm15322, ENSMUSG00000114656, Il31ra, Slc38a9, Gm47426, Snx18, Emb, Gm17509,
Ccl28, ENSMUSG00000094634, Fam107a, ENSMUSG00000089785, Thoc7, Gm48857, Gng2, Ppp3cb, 1810062O18Rik, Anxa11, Tasor, Ccdc66, Lrtm1, Il17rb, Chdh, Stimate, Nek4, Hacl1, Btd, Gm49387, Galnt15, Timm23, Parg, Ogdhl, Vstm4,
Rbp3, Npy4r, Rpl23a-ps3, Fam25a, Bmpr1a, Mbl1, ENSMUSG00000086124, Lgals3, Atg14, Gm49302, ENSMUSG00000021846, Parp2, Rpph1, Gm49076, Gm49256, Hnrnpc, Trdj1, Trdd2, Traj9, Traj8, Mmp14, Slc22a17, Gm49130, Ngdn, Jph4,
Emc9, Ipo4, Tgm1, Dhrs1, Nop9, Ripk3, Gm16573, Gja3, Gjb2, Gm23593, Cab39l, Setdb2, Spata13, Tnfrsf19, ENSMUSG00000115627, Sacs, Ebpl, ENSMUSG00000097997, ENSMUSG00000098626, Fam124a, Xkr6, Kif13b, Hmbox1, Ints9, Fzd3,
Elp3, Esco2, Gm19222, Gulo, ENSMUSG00000057913, Mir6950, Pdlim2, Ppp3cc, Piwil2, Fndc3a, ENSMUSG00000115002, Lcp1, 4930431P22Rik, Ccdc122, Lacc1, Rgcc, Kbtbd7, ENSMUSG00000115366, Gm41231, Lmo7, ENSMUSG00000088971, 4930524C18Rik, Gpc5, Clybl, Dab2,
Osmr, Nadk2, Agxt2, Amacr, Rxfp3, Tars1, Mtmr12, Drosha, 6030458C11Rik, Gm48996, Zfp622, ENSMUSG00000115543, Marchf6, Gm32618, Sdc2, Rpl30, Snx31, Ywhaz, ENSMUSG00000097679, Gm49097, ENSMUSG00000097232, Eif3e, Sybu, Med30, Gm26684,
Taf2, Dscc1, ENSMUSG00000115200, Has2os, Zhx2, Tbc1d31, Atad2, Sqle, ENSMUSG00000097493, Efr3a, Phf20l1, ENSMUSG00000116289, St3gal1, ENSMUSG00000093387, Ptk2, Gm49066, Mroh4, Arc, 4933427E11Rik, Jrk, Gm28976, Ly6e, Gm37042, ENSMUSG00000102028, ENSMUSG00000116365,
ENSMUSG00000099034, Gsdmd, Zfp623, ENSMUSG00000115332, Sharpin, Maf1, Hsf1, Bop1, Fbxl6, Slc52a2, Cpsf1, Kifc2, Apol8, Txn2, Ift27, Gm49694, Cimip4, Gm49481, Tmprss6, Lgals1, Nol12, H1f0, Gm49544, ENSMUSG00000116287, Ankrd54,
Eif3l, Pick1, Gm49486, Tmem184b, Tomm22, Dnal4, Nptxr, Cbx6, Npcd, Apobec3, Mgat3, Gm49406, L3mbtl2, Csdc2, Cenpm, Ndufa6, Cyp2d38-ps, Cyp2d40, Gm20324, Gm29019, Rrp7a, Cyb5r3, Gm49463, A4galt, ENSMUSG00000075511,
Pnpla3, Mir6392, Prr5, Ribc2, Smc1b, Wnt7b, AU022754, Gtse1, Cerk, ENSMUSG00000086424, Brd1, Tubgcp6, Shank3, Rabl2, Cpne8, Kif21a, Yaf2, Slc38a4, Zfp641, Drc2, Kmt2d, Rhebl1, Gm49442, Troap, Gm34284,
C1ql4, Kcnh3, Mcrs1, Fmnl3, Faim2, I730030J21Rik, Acvr1b, Atg101, Krt18, Csad, Zfp740, Espl1, Gm49479, Myg1, Tarbp2, Hoxc5, Cmarr, Copz1, Mir148b, Vasn, Alg1, Abat, Pmm2, Tmem186, Usp7,
Zc3h7a, Cpped1, Parn, Mir484, Prkdc, Mcm4, Yars2, Top3b, Ppil2, Snap29, Pi4ka, Lztr1, Ccdc74a, Med15, Prodh, Rtn4r, Ranbp1, Trmt2a, Arvcf, Comt, Txnrd2, Cldn5, 2510002D24Rik, Gm28539, Parl,
Abcf3, Gm15760, Alg3, Eef1akmt4, Eef1ece2, 1300002E11Rik, Tmem41a, Igf2bp2, Etv5, Gm15651, Kng2, Kng1, C730014E05Rik, Rtp4, Gm4521, A230028O05Rik, P3h2, Il1rap, Atp13a5, 4632428C04Rik, Cpn2, Lrrc15, Xxylt1, Gm46560, Gm536,
Ncbp2, Ncbp2as2, Gm26419, Ubxn7, ENSMUSG00000116714, Gm26769, Lrch3, Osbpl11, Stxbp5l, Rabl3, Gtf2e1, 4932412D23Rik, Zbtb20, Gm37946, Naa50, Atp6v1a, Gm15638, Cip2a, Dzip3, Zbtb11, ENSMUSG00000102101, Cmss1, Dcbld2, ENSMUSG00000086827, Cpox,
Nsun3, Arl13b, Epha3, Vgll3, Rbm11, Gm21816, App, Adamts1, Ltn1, Usp16, Bach1, ENSMUSG00000055972, Tiam1, Gm49704, Hunk, Cfap298, ENSMUSG00000116607, Dnajc28, Itsn1, Cryzl1, Atp5po, ENSMUSG00000087190, Smim11, ENSMUSG00000116822, ENSMUSG00000085329,
Sh3bgr, Pcp4, B230307C23Rik, ENSMUSG00000097874, A630089N07Rik, ENSMUSG00000023795, Arid1b, Dynlt1c, Dynlt1f, Rsph3b, Gm49719, 1700010I14Rik, Slc22a3, Mrpl18, Tcp1, ENSMUSG00000085705, Tcte2, Gm49936, Smoc2, Gm49720, Wdr27, 1600012H06Rik, ENSMUSG00000116851, Fam120b, ENSMUSG00000116718,
Psmb1, Pdcd2, Prdm9, Rgmb, Riok2, Gm53028, Lnpep, Zfp51, Gm49691, Zfp943, Zfp942, Hcfc1r1, Thoc6, Tnfrsf12a, Gm53023, Kctd5, Tbc1d24, Abca3, Abca17, Rnps1, D330041H03Rik, Pgp, Caskin1, Tsc2, Nthl1,
Tbl3, Snora78, Igfals, Haghl, Wdr90, Mettl26, Nme4, Mrpl28, Kifc5b, ENSMUSG00000118147, Ilrun, ENSMUSG00000066170, ENSMUSG00000097714, Srpk1, Mapk14, Srsf3, Gm16196, Rab44, Ppil1, Gm50068, Rnf8, ENSMUSG00000098374, ENSMUSG00000117376, Gm50245, Glo1,
Rsph1, ENSMUSG00000118295, Pde9a, Ndufv3, Rps2-ps8, Cryaa, ENSMUSG00000097305, Notch3, Cyp4f17, Zfp799, Cyp4f13, Zfp81, Rab11b, ENSMUSG00000090952, Rgl2, Pfdn6, Wdr46, H2-Eb1, ENSMUSG00000092415, ENSMUSG00000083522, Atf6b, Tnxb, Dxo, Whr1, Ehmt2,
Snord52, Vwa7, D17H6S53E, Gm20522, Mir6973a, Gm22589, H2-Q5, H2-Q6, Cchcr1, Tcf19, Mrps18b, Ppp1r10, Abcf1, Gnl1, Prr3, ENSMUSG00000092368, H2-T13, H2-T10, ENSMUSG00000092277, Rpp21, Rnf39, Gabbr1, ENSMUSG00000106106, ENSMUSG00000118642, Rcan2,
ENSMUSG00000117217, Aars2, Rsph9, Mad2l1bp, Gtpbp2, Slc22a7, Ttbk1, Mir6976, Pex6, Gnmt, Cnpy3, Rpl7l1, AI661453, Cimip3, Mdfi, Foxp4, Nfya, Oard1, Lrfn2, Dazl, Rab5a, Kat2b, Zfp959, Yju2, Gm16712,
Shd, Sh3gl1, Plin4, ENSMUSG00000106418, Ticam1, Crb3, Nudt12, Ddx11, Gm49940, Lama1, Arhgap28, ENSMUSG00000117069, ENSMUSG00000073374, Akain1, ENSMUSG00000096988, Spdya, Togaram2, Memo1, Yipf4, Rasgrp3, Fam98a, Cdc42ep3, Gm17315, Rmdn2, Gemin6,
ENSMUSG00000117375, ENSMUSG00000071040, Pkdcc, Rpl21-ps7, Fbxo11, Gm20939, Gm6225, Mtpap, Mpp7, Usp14, Abhd3, 4930563E18Rik, Mib1, Cables1, ENSMUSG00000097440, Gm15956, Impact, Gm29992, Gm50097, Dsg2, Garem1, Zfp397, Slc25a46, ENSMUSG00000092124, Proc,
ENSMUSG00000097363, Wdr36, Nrep, Gm10549, Gm10548, Pkd2l2, Kdm3b, Gm50146, ENSMUSG00000062742, Spata24, Gm50318, Dnajc18, Ube2d2a, Cystm1, Ndufa2, Ik, Hars1, Hars2, Dele1, 1700086O06Rik, Rnf14, Gm15333, Ppp2r2b, Dcp2, Ythdc2,
Kcnn2, Ccdc112, Sema6a, Dmxl1, ENSMUSG00000086600, Lox, Sncaip, Snx2, Ppic, Megf10, Slc12a2, Smim3, Synpo, Camk2a, Hmgxb3, Arhgef37, Mir145a, St8sia3os, ENSMUSG00000118017, ENSMUSG00000118101, Zfp532, ENSMUSG00000117992, Gm50148, Mex3c, Elac1,
ENSMUSG00000088144, ENSMUSG00000076229, ENSMUSG00000117754, ENSMUSG00000117767, Hdhd2, Pias2, Siglec15, Gm50193, Gm50209, Zfp236, ENSMUSG00000117888, Gm30889, 4930592I03Rik, Timm21, Fbxo15, Tmx3, Cpt1a, Gal, Ppp6r3, Gm36608, ENSMUSG00000117739, ENSMUSG00000024869, Gm16312, Nudt8, 4833408A19Rik,
Rps6kb2, Grk2, Rhod, A930001C03Rik, Syt12, 2010003K11Rik, Lrfn4, Rce1, Top6bl, Rbm4, Actn3, Zdhhc24, Ccdc85b, Snx32, Ovol1, ENSMUSG00000117861, Kcnk7, Tm7sf2, Vps51, Pygm, Rasgrp2, Nrxn2, Gm14965, Trmt112, Plcb3,
Ppp1r14b, Dnajc4, Mark2, Zfta, Plaat3, ENSMUSG00000118280, Tmem223, Taf6l, Zbtb3, Hnrnpul2, Ttc9c, Gng3, Lrrn4cl, Eef1g, Ahnak, Incenp, ENSMUSG00000118100, Fads3, Fads2, Myrf, Tmem138, Cyb561a3, Vwce, Pepf, Slc15a3,
ENSMUSG00000118027, Prpf19, Ms4a18, Ms4a8a, Dtx4, Foxb2, Pcsk5, Tmc1, Smc5, Apba1, Pip5k1b, ENSMUSG00000117979, Pgm5, Dock8, Vldlr, D930032P07Rik, Plpp6, Spata6l, ENSMUSG00000100075, Gm9895, Brd10, Gm50373, Stambpl1, Slc16a12, Hhex,
Gm38345, Cyp26a1, ENSMUSG00000069554, Cep55, Sorbs1, Aldh18a1, Gm27042, Ccnj, Arhgap19, Frat1, Hoga1, Crtac1, Hps1, Gm16244, Slc25a28, BC037704, ENSMUSG00000025194, Chuk, Gm50323, Gm50334, Scd1, ENSMUSG00000117796, Hif1an, Mrpl43, Twnk,
Sfxn3, Kazald1, Armh3, 4930505N22Rik, 4833438C02Rik, Fbxl15, Actr1a, Cyp17a1, Borcs7, Sh3pxd2a, Cfap43, Gsto1, ENSMUSG00000092966, Itprip, Gm30381, Mxi1, 4833407H14Rik, Gm16298, Shoc2, Bbip1, ENSMUSG00000099746, Gm22271, Gfra1, ENSMUSG00000110210, ENSMUSG00000092655,
Dennd10, Sfxn4, Prdx3, Meig1, Sephs1, Dhtkd1, Itih2, Itih5, Itga8, Cacnb2, ENSMUSG00000075525, Gm13324, 4930426L09Rik, Pip4k2a, 4921504E06Rik, Gm24670, Gm13377, Apbb1ip, Pdss1, ENSMUSG00000069136, Arrdc1, Entpd8, Noxa1, Anapc2, Ssna1,
Dpp7, Abca2, Paxx, Rabl6, Fcna, Pmpca, Entr1, Dipk1b, Snhg7os, Cacfd1, Slc2a6, Dbh, Rxra, Gtf3c5, Cfap77, Ttf1, Coq4, Trub2, Kyat1, Ier5l, Cstad, Gm32316, ENSMUSG00000075416, Tor1b, Tor1a,
Ncs1, Aif1l, Gm13609, Prrc2b, Dnm1, Eeig1, Dpm2, Tor2a, Niban2, Gm13523, Ralgps1, Mvb12b, C230014O12Rik, Rabepk, Fbxw2, Cntrl, ENSMUSG00000081841, Morn5, Ndufa8, Pdcl, Dennd1a, Gm13477, Zeb2os, ENSMUSG00000085357, Lypd6,
Rnd3, Nmi, Rif1, Cacnb4, Acvr1c, Dapl1, Ly75, Psmd14, Fap, Ttc21b, Stk39, Gm38377, Nostrin, Klhl23, Gm13632, Dync1i2, Hat1, ENSMUSG00000064263, Scrn3, Cirsr, Hoxd13, Hoxd3, Mir10b, Gm28230, Hoxd4,
ENSMUSG00000100303, ENSMUSG00000089015, Prkra, Zfp385b, Cwc22, Nckap1, Nup35, Calcrl, Tfpi, Selenoh, Med19, Tmx2, Gm28635, Serping1, Or5m3b, Fnbp4, Slc39a13, Madd, Ddb2, Ambra1, Mdk, ENSMUSG00000089073, Cd82, Gm13889, Api5,
Prr5l, Abtb2, Lmo2, Fbxo3, 4931422A03Rik, Cd59a, Depdc7, Prrg4, Eif3m, Lgr4, Nop10, Katnbl1, Arhgap11a, Aqr, ENSMUSG00000103562, Gm28183, Gm13986, Bub1b, Ivd, Gchfr, Chac1, Oip5os1, Nusap1, Oip5, Rtf1,
Itpka, Snap23, Haus2, Lrrc57, AV039307, Ttbk2, Trp53bp1, Hypk, Serinc4, Mfap1b, Frmd5, B2m, Gatm, Coxfa4l3, Bloc1s6, Bloc1s6os, Sqor, Slc27a2, Dusp2, Mrps5, Mal, Nphp1, Mtln, Acoxl, Morrbid,
Anapc1, Ckap2l, Gm14023, ENSMUSG00000086637, Nop56, Gm24451, Ptpra, Oxt, Slc4a11, Siglec1, Cdc25b, Spef1, Pank2, Adra1d, Slc23a2, Gm14051, Tmem230, Gm38455, Mcm8, Trmt6, Plcb1, Gm36967, Crnkl1, Cfap61, Foxa2,
Sstr4, Thbd, 3300002I08Rik, Gins1, Fam110a, Trib3, Defb21, Bcl2l1, Ttll9, Asxl1, 2500004C02Rik, Commd7, ENSMUSG00000084897, 2310005A03Rik, Itch, Pigu, Mir695, Acss2, Mmp24os1, Uqcc1, Cpne1, Rbm12, Gm28036, Gm14225, Myl9,
Ndrg3, Ctnnbl1, Mir7685, Gm23925, Actr5, Sack1d, Top1, Lpin3, ENSMUSG00000082296, Srsf6, Sgk2, Mybl2, Gm11454, Tox2, Jph2, Gdap1l1, Hnf4aos, Ttpal, Wfdc15a, Pigt, Ube2c, ENSMUSG00000086453, Zswim1, Slc12a5, Gm14437,
Trp53rka, Eya2, Trp53rkb, Tshz2, Cyp24a1, Gm14637, Dok5, Mims2, Aurka, Cstf1, Rae1, Pmepa1, Pmepa1os, ENSMUSG00000086114, Lama5, Arfgap1, Rtel1, Zbtb46, Tpd52l2, Hey1, Zbtb10, Zfp704, Slc10a5, Gm38303, Ca2,
Armc1, Cp, Hps3, Slc2a2, Mecom, ENSMUSG00000085702, Pik3ca, Mfn1, Usp13, ENSMUSG00000077559, Dcun1d1, ENSMUSG00000085655, ENSMUSG00000105095, Ccna2, Fgf2, Pcdh10, 2610316D01Rik, Slc7a11, Gm38200, Gm30074, ENSMUSG00000102510, Gm30292, Ufm1, Smad9, 1700007F19Rik,
ENSMUSG00000104586, Tsc22d2, Gm37488, ENSMUSG00000103502, Ssr3, ENSMUSG00000048916, ENSMUSG00000103620, Shox2, B3galnt1, Pdcd10, Golim4, Gm37256, Tmem144, Gm42476, Pdgfc, Fga, Sfrp2, Trim2, Tmem154, Gm38313, Dclk2, Etv3, Pear1, Hdgf, Smg5,
Ssr2, Gba1, Dpm3, ENSMUSG00000086389, Efna3, Adar, Hax1, Gm19710, Tpm3, Rps27, Jtb, S100a4, Pogz, Prpf3, Gm26594, Anp32e, Sf3b4, ENSMUSG00000097204, Sv2a, Nudt17, Pdzk1, Cd160, Prkab2, Pde4dip, Sec22b,
Gm15999, Hsd3b8, Gm9678, Gm42682, Dennd2c, Bcas2, Trim33, Syt6, Olfml3, Gm43065, Rsbn1, Gm24223, Gm29572, Rhoc, Cttnbp2nl, Rap1a, Dram2, Cept1, Sypl2, ENSMUSG00000105961, Gm43099, Cfap276, Taf13, Prpf38b, Slc25a24,
Gm19391, Amy1, Rtca, Slc35a3, Palmd, ENSMUSG00000106314, Snx7, Gm10652, Tlcd4, Slc44a3, Bcar3, Fnbp1l, Gm43568, Fabp2, Prss12, ENSMUSG00000105784, Larp7, Zgrf1, Alpk1, Tifa, Ap1ar, ENSMUSG00000074237, Ostc, ENSMUSG00000087877, Aimp1,
Tbck, Mir1895, ENSMUSG00000097911, Dapp1, 4930579F01Rik, Adh1, Adh4, Adh5, Stpg2, Gbp7, Gbp3, Rpf1, Dnase2b, Gm43573, Gm42647, ENSMUSG00000084343, Pigk, St6galnac5, Lrriq3, Fpgt, Gm42942, Ankrd13c, Wls, Penk, ENSMUSG00000085996,
Sdcbp, Ca8, Ccne2, Ints8, Rad54b, Gem, Rbm12b2, Rbm12b1, Cibar1, Pip4p2, Gm11837, Gm11844, Coq3, Mms22l, ENSMUSG00000087316, Map3k7, Bach2os, ENSMUSG00000081592, Lyrm2, Pnrc1, Cnr1, Platr9, Gm25637, Kif24, Nudt2,
Enho, Gm12406, Dctn3, Il11ra1, Ccl27a, Fancg, Unc13b, Arhgef39, Ncbp1, Tstd2, Nans, Trim14, Gm16731, Plppr1, Abca1, Pakap, Ptgr1, Ugcg, Wdr31, Bspry, Zfp618, Col27a1, ENSMUSG00000065913, ENSMUSG00000083943, Ptprd,
Mpdz, ENSMUSG00000081391, Gm11266, Frem1, 6030471H07Rik, Bnc2, Sh3gl2, Acer2, Mllt3, Gm12631, Ifnab, Cdkn2a, Caap1, Ift74, Hook1, 9530080O11Rik, 0610025J13Rik, Dock7, Raver2, Ak4, Sgip1, Slc35d1, Plpp3, Gm12731, Pcsk9,
ENSMUSG00000086172, Pars2, Lrrc42, Ift25, Cpt2, Tut4, Orc1, Prpf38a, 8030443G20Rik, Cmpk1, Stil, Gm12849, Efcab14, ENSMUSG00000028698, Gpbp1l1, Ccdc17, Urod, Plk3, ENSMUSG00000095676, Rnf220, Hyi, 2610528J11Rik, Slc2a1, Ctps1, Cited4,
Ppt1, Trit1, Macf1, Utp11, Mtf1, Meaf6, Gm12932, Eva1b, Col8a2, Zmym4, Tmem35b, Gjb4, Zscan20, Tlr12, Tmem54, Yars1, S100pbp, Nhsl3, Tssk3, Fam229a, Hdac1, Iqcc, Khdrbs1, Ptp4a2, E330017L17Rik
